Gene set: retinitis pigmentosa
Organism: Homo sapiens
Source: Harmonizome dataset HPO Gene-Disease Associations
Set type: phenotype
Association: gene-phenotype associations by mapping disease genes to disease phenotypes
Measurement: association by data aggregation
A retinal degeneration characterized by the gradual deterioration of the photoreceptors or the retinal pigment epithelium of the retina leading to progressive sight loss. (Human Disease Ontology, DOID_10584)
Link: http://compbio.charite.de/hpoweb/showterm?id=HP:0000510

Genes (81):
- ABCA4 (ATP binding cassette subfamily A member 4)
- ABHD12 (abhydrolase domain containing 12, lysophospholipase)
- ADGRV1 (adhesion G protein-coupled receptor V1)
- APOB (apolipoprotein B)
- ARL6 (ARF like GTPase 6)
- ATXN2 (ataxin 2)
- BBS1 (Bardet-Biedl syndrome 1)
- BBS10 (Bardet-Biedl syndrome 10)
- BBS12 (Bardet-Biedl syndrome 12)
- BBS2 (Bardet-Biedl syndrome 2)
- BBS4 (Bardet-Biedl syndrome 4)
- BBS5 (Bardet-Biedl syndrome 5)
- BBS7 (Bardet-Biedl syndrome 7)
- BBS9 (Bardet-Biedl syndrome 9)
- BCS1L (BCS1 ubiquinol-cytochrome c reductase complex chaperone)
- C1QTNF5 (C1q and TNF related 5)
- CA4 (carbonic anhydrase 4)
- CC2D2A (coiled-coil and C2 domain containing 2A)
- CDH23 (cadherin related 23)
- CEP290 (centrosomal protein 290)
- CIB2 (calcium and integrin binding family member 2)
- CLN3 (CLN3 lysosomal/endosomal transmembrane protein, battenin)
- CLRN1 (clarin 1)
- CNGA1 (cyclic nucleotide gated channel subunit alpha 1)
- CNGB1 (cyclic nucleotide gated channel subunit beta 1)
- CNGB3 (cyclic nucleotide gated channel subunit beta 3)
- COQ2 (coenzyme Q2, polyprenyltransferase)
- CRB1 (crumbs cell polarity complex component 1)
- CTSD (cathepsin D)
- EYS (EGF-like photoreceptor maintenance factor)
- FAM161A (FAM161 centrosomal protein A)
- FLVCR1 (FLVCR choline and heme transporter 1)
- FSCN2 (fascin actin-bundling protein 2, retinal)
- HGSNAT (heparan-alpha-glucosaminide N-acetyltransferase)
- IDH3B (isocitrate dehydrogenase (NAD(+)) 3 non-catalytic subunit beta)
- IFT140 (intraflagellar transport 140)
- IFT27 (intraflagellar transport 27)
- IMPDH1 (inosine monophosphate dehydrogenase 1)
- IQCB1 (IQ motif containing B1)
- KLHL7 (kelch like family member 7)
- LRAT (lecithin retinol acyltransferase)
- LZTFL1 (leucine zipper transcription factor like 1)
- MKKS (MKKS centrosomal shuttling protein)
- MKS1 (MKS transition zone complex subunit 1)
- MVK (mevalonate kinase)
- MYO7A (myosin VIIA)
- NEK2 (NIMA related kinase 2)
- NPHP4 (nephrocystin 4)
- OFD1 (OFD1 centriole and centriolar satellite protein)
- PANK2 (pantothenate kinase 2)
- PCDH15 (protocadherin related 15)
- PDE6B (phosphodiesterase 6B)
- PDZD7 (PDZ domain containing 7)
- PEX1 (peroxisomal biogenesis factor 1)
- PEX12 (peroxisomal biogenesis factor 12)
- PEX2 (peroxisomal biogenesis factor 2)
- PEX6 (peroxisomal biogenesis factor 6)
- PEX7 (peroxisomal biogenesis factor 7)
- PHYH (phytanoyl-CoA 2-hydroxylase)
- PMM2 (phosphomannomutase 2)
- PRCD (photoreceptor disc component)
- PRPF31 (pre-mRNA processing factor 31)
- PRPF8 (pre-mRNA processing factor 8)
- PRPH2 (peripherin 2)
- RHO (rhodopsin)
- ROM1 (retinal outer segment membrane protein 1)
- RP1 (RP1 axonemal microtubule associated)
- RP2 (RP2 activator of ARL3 GTPase)
- RP9 (RP9 pre-mRNA splicing factor)
- RPGR (retinitis pigmentosa GTPase regulator)
- SEMA4A (semaphorin 4A)
- SLC35A2 (solute carrier family 35 member A2)
- TRIM32 (tripartite motif containing 32)
- TTC8 (tetratricopeptide repeat domain 8)
- TULP1 (TUB like protein 1)
- USH1C (USH1 protein network component harmonin)
- USH1G (USH1 protein network component sans)
- USH2A (usherin)
- WDPCP (WD repeat containing planar cell polarity effector)
- WDR19 (WD repeat domain 19)
- WHRN (whirlin)
